# U6 snRNP

Organism: Macaca mulatta
Source: Gene Ontology annotations
Aspect: cellular component
Evidence codes: IBA biological aspect of ancestor; IEA electronic annotation

A ribonucleoprotein complex that contains small nuclear RNA U6, the Lsm2-8 heptameric ring complex, as well as several proteins that are unique to the U6 snRNP, most of which remain associated with the U6 snRNA both while the U6 snRNP is free or assembled into the U4/U6 snRNP or into a series of spliceosomal complexes.

Genes annotated directly (3):
- DDX39B (DExD-box helicase 39B): part of, IEA
- LSM3 (LSM3 homolog, U6 small nuclear RNA and mRNA degradation associated): part of, IEA
- LSM8 (LSM8 homolog, U6 small nuclear RNA associated): part of, IEA; IBA

Genes annotated directly: part of, IBA (4):
A0A1D5R225, LSM2, LSM5, LSM6

Identifier: GO:0005688
Synonyms: snRNP U6
Parent terms: is a spliceosomal snRNP complex
